# protein localization to juxtaparanode region of axon

Organism: Mus musculus
Source: Gene Ontology annotations
Aspect: biological process
Evidence codes: IEA electronic annotation; IGI genetic interaction; IMP mutant phenotype

Any process in which a protein is transported to, or maintained at, the juxtaparanode region of an axon.

Genes annotated directly (5):
- Epb41l3 (erythrocyte membrane protein band 4.1 like 3): involved in, IMP (has input Cntnap2; has input Kcna1; has input Kcna2) PMID:21632923; IMP (has input Cntnap2; occurs in neuron; occurs in neuron; has input Cntn2) PMID:21966409
- Nfasc (neurofascin): acts upstream of or within, IMP PMID:20371806
- Cntn2 (contactin 2): acts upstream of or within, IMP PMID:18760366; IMP PMID:19109503; IGI with UniProtKB:P22063 PMID:20962216 | involved in, IMP PMID:12963709
- Cntnap1 (contactin associated protein-like 1): involved in, IMP PMID:25378149; IEA
- Cntnap2 (contactin associated protein-like 2): acts upstream of or within, IMP PMID:19109503 | involved in, IMP PMID:12963709; IMP PMID:25378149; IEA

Identifier: GO:0071205
Synonyms: protein localisation to juxtaparanode region of axon
Parent terms: is a protein localization to axon
